microRNA set: Prnp
Species: Mus musculus
Database: miEAA, miRTarBase mature

microRNAs (7):
mmu-miR-149-5p mmu-miR-223-3p mmu-miR-301b-3p mmu-miR-340-5p mmu-miR-425-5p mmu-miR-758-3p mmu-miR-9-5p
